heart (part 2 of 4)
Rattus norvegicus, TISSUES (Jensen lab), experiments channel; confidence from 1 to 5

1: A hollow muscular organ of vertebrate animals that by its rhythmic contraction acts as a force pump maintaining the circulation of the blood. 2: A structure in an invertebrate animal functionally analogous to the vertebrate heart.

Identifier: BTO:0000562
Parent terms: part of cardiovascular system
Child terms with annotated genes: heart ventricle (7103); atrium (7155); endothelial cell (2848)
Aspect: BrendaTissueOBO
Further genes annotated only to more specific terms: 905

Genes annotated directly: confidence 1, BodyMap; MIT, continued:
Vps8 Pum1 Galnt18 Nhlrc1 Asl Tymp Ap1ar Eed Lgals3bp Jam3 Sgf29 Ankrd23 Fitm1 Pcna Tti1 Mafg Ccar1 Armc8 Msh6 Ttc39c Lcmt1 Elp3 Dhx35 Dazap1 Ythdf2
Rxrb A3galt2 Golga7 Ehhadh Recql Lime1 Ephx1 Wdr36 Nceh1 Prtfdc1 Bloc1s5 Fli1 Flcn Prox1 Igfbp6 Fam43a Apbb3 Pdss1 Zdhhc1 Inpp5e Colgalt1 Npm3 Mrps35 Rrm2b Naa30
Gadd45g Smad5 Lrp6 Rarb Arid1b Chchd4 Usp33 Slc25a36 Nosip Gigyf1 Pacs2 Ogfr Hsd17b12 Rmnd5a Cnot1 Atg5 Nmi Yrdc Snrpb2 Zfp426 Chchd5 Arih2 Rbm33 C13h1orf53 Ptpn9
Dpy19l1 Rabgef1 Naa50 Ppp1r11 Metap2 Elp5 Fam20c Rn50_1_2682.1 Lnpk Mphosph10 Ddx54 Map3k5 Rarres2 Axl Commd8 Isoc2a Postn Crot C2cd5 Cdk17 Prex1 Plcb4 Mib2 Ogfrl1 Mien1
Lrp1 Vamp8 Fam131c Bloc1s3 Arhgef6 Pld4 Larp1b Pank1 Ifrd2 Setd2 Amn1 Capn2 F1LYJ1_RAT Phip Rfesd Sh2b1 Celf1 Gpbp1l1 Arb2a Kpna3 Wdr82 Nup35 Pms1 Bin3 Fkbpl
Rbm15b Iars1 Zfp251 Ptges2 Cops8 Abhd17c Rogdi Tyw1 Aif1l Stbd1 Pan2 Gpatch1 Hipk1 Chmp6 Cdpf1 Degs1 Cog6 Pa2g4 Sema6a Ap3s2 RT1-Bb Thada Dcp1b Nrf1 Snrk
Pdpr Tmem176a Jph1 Map2k1 Ube2e1 Tsfm Tbc1d4 Xrcc6 Pitpnc1 Nop16 Mrpl14 Zfp637 Gtpbp1 Alyref Tmem141 Mef2d Hgs Acvrl1 Mrps30 Stam2 Adam9 Abcc4 Map4k2 F8 Xpo7
Arfrp1 Rab2b Eef1akmt2 Naa35 Smg6 Tap1 Ptcd1 Sin3a Ccl6 Ube2v2 Tmem9b Phf20l1-2 Tbl1xr1 Mrpl10 Fxyd5 Smim3 Abhd17a Coasy Mbd3 Zcchc2 Naga Patj Gemin2 Zc3h15 Ipo9
Cep131 Mrrf Retreg2 Icam2 Iba57 St8sia4 Stk16 Paf1 Zfp335 Dnajc8 Tm2d3 Nif3l1 Eml1 Mix23 Josd2 Khdrbs3 Tmem38b Tsc22d2 Gtf2f1 Nab1 Med21 Mau2 Ephb4 Lrrc58 Strn
Gcnt1 Supt4h1 D2hgdh Kcnj2 Nme7 Drg1 Rad23a Usp22 Exoc8 Psmd9 Ufd1 Fahd2a Zfp612 Stx17 Ccdc174 Rdh13 Itsn2 Apln Steap4 Polr3b Zfp787 Adamtsl4 Vamp5 Rab11fip3 Tmod3
Thoc7 Zer1 Map3k11 Dis3l2 Reep1 Fam76b Copz2 Antxr2 Cirbp Ice1 Leprotl1 Stx6 Ddx39a Nup54 Tsen15 Glb1l2 Mfhas1 Grb2 Pskh1 Lonp2 Aimp1 Snx27 Gtf3c3 Mta1 M0R8A4_RAT
Fads3 Psmd13 Denr C1galt1c1 Thrb Eif2b2 Usp28 Phlda1 Slc30a1 Plcb3 Vcan Map2k4 Dctn4 C11h3orf70 Copz1 Elovl1 Uxt Gripap1 Aars1 Hmgxb3 Mospd1 Abhd4 Lman2 Jazf1 Lhfpl6
Tp53i13 Veph1 Hexa Cd300le C1qa Stard3 Cldn12 Retreg3 Rcc1l Nars2 Rgcc Entr1 Nmt2 Rps6kb2 Cdc16 Ttc39b Tshz1 Thumpd1 Rbbp6 Mrpl55 Ldlrad4 Atxn1l Alkbh5 Nutf2 Slc22a17
Camsap2 Ctbp2 Pls3 Rwdd4 Klhdc8b Atxn2 Atp2b1 Agrn Lmo2 Tmed5 Gnpda1 Rgma Rab3il1 Pip5k1a Nedd1 Tmem196 Trmt1 Tbpl1 Chsy1 Cd274 Rnpc3 Iars2 Erh Anapc15 Desi1
Aplnr Lats1 Crebzf Wnk2 Coq6 Apeh Hip1r Mapkapk5 Ube2v1 Rap1gap2 Rptor Cep95 Parg Sec24c Akr1b15 Rita1 Ahdc1 Ptrh2 Slc25a38 Utp11 Nfkbib Zfp868 Pkn2 Pcnx1 Wdfy2
Gtpbp2 Nek7 Tatdn3 Mtmr14 Ruvbl1 Mvb12a 2510039O18Rikl Rnf123 Mfsd8 Slc30a9 Trim32 Nadk Yeats4 Pnpt1 Klf10 Dcun1d5 Odc1 Lig4 Cxadr Slc31a1 Acss2 Sec23ip Cebpd Nck2 Efemp2
B3galnt1 Pxn Piwil2 Dpp8 Pold2 Sec61a1 Atg4d Prom1 Bdnf Morc2 S100a9 Top3b Cbll1 Gtf3a Lmod3 Zfp277 Rufy3 Tcaim Rps19bp1 Ypel2 Stxbp3 Prpf38b Rce1 Nbas Med14
Nelfe Ikbkb Tm9sf1 Dpy30 Rbp1 Sra1 Gpr22 Wwc2 Prpf3 Mxd4 Tm9sf2 Hnrnpd Lias Ndel1 Eme2 Rpa1 Sc5d Zfp18 Tmem126a Aebp1 Tmem33 Dnajb12 Brd9 Clptm1l Clybl
Mon1a Cgrrf1 Arhgef10l Nup155 F8a1 Pgpep1 Pde6d Prpf18 Ubr7 Itpkb Ikbip Cstf1 Slc4a2 Pex3 Qser1 Pla2g7 Ostf1 Pole4 Camk1 Atosb Net1 Stau2 Ciao3 Trmt2a Cobll1
Leprot Bphl Isca2 Ppp1r13b Orc5 Acsf3 Mon1b She Ube3b Utp6 Actr8 Pmvk Gjc1 S100a13 Bnip1 Cibar1 Mapkap1 Entpd5 Ttc7a Ubn1 Nxt1 Pgam5 Rab31 Nudt7 Spata13
Ttc27 Bri3bp Klhl33 Wwp1 Ndrg1 Ank1 Cdk5rap1 Cited4 Rhobtb1 Snx12 Fbln2 Ifrd1 Mamdc2 Fbxo8 Ap2a1 Eif1b Ss18 Fn1 H2az1 Ubfd1 Ythdf3 Tsc1 Snrnp48 Slc29a1 Rab35
Tmem243 Impdh1 Api5 Arhgef15 Ifit2 Jagn1 Aldh3a2 Bet1 Rhot1 Nfu1 Rtcb Cmas Tmem263 Pxmp4 Riok3 Arih1 Bet1l Yju2 Arpc5 Iqcb1 Tp53 Eif2b3 Aagab Papss1 Ppt1
Kiaa0232 Vamp7 Ap3s1 Mdm2 Stk38 Sf3b2 Card19 Abce1 Tnpo2 Jag1 Ralb ENSRNOP00000067503 Dhx38 Tab1 Myh14 Ngly1 Slc7a6 Nsd3 Dnajc16 Cdk5rap3 Cbfb Fam13b Rragc Cct6a Sp100
Pja1 Tmem252 Dapk3 Tpr Txndc17 Fbxo3 Cradd Nap1l1 Zmym6 Sertad2 Ash1l Ppargc1b Twnk Tfam Pdgfb Gid8 Polr1d Tbl3 Fubp1 Nedd4l Smarcc1 Krtcap2 Odr4 Ppp4r3a Lyset
Ddx20 Rnf41 Aspscr1 Slc35e1 Uxs1 Dusp6 Usp20 Chmp1b2 Grk6 Entpd6 Ermp1 Pros1 Amotl1 Stard10 Snrpg Thbs2 Mrps12 LOC102555086 Cstf3 Ppp1r7 Magix Slc33a1 Rev3l Pcf11 Brpf1
Cemip2 Rab14 St6galnac2 Glis2 Irf2bpl Glyr1 Cd163 Ppil4 Phf20 Arsb Rab23 Znrd2 Med12 Sema6d Slc35e3 Stk38l Med19 Tmem131 Ube2i Nucks1 Foxs1 Pitrm1 Mafk Hm13 Hikeshi
Acvr1 Lrpap1 Gpalpp1 Gtf3c6 Ipp Pea15 Tmem167a Nck1 Cacul1 C11h3orf38 Adra1a Ppdpf Keap1 Pfkl Slc6a17 Kiaa1755 Cfap20 Kdm3a Zcchc14 Ap4m1 Cd4 Taok2 Bbln Cdk12 Abt1
Uck1 Kcnq1 Trappc11 Zc2hc1a F1M711_RAT Rbm25l1 Myo1d Golga5 Eps15 Srpk2 Slc30a4 Lix1l Tmx3 Ufl1 Tia1 Ppan Niban2 Tmem250 Cyth1 Zbtb4 Slc3a2 Neurl4 Fmo2 Lrrc14b Sik2
Zfp24 Plod2 Mocs1 Pik3c2b Rbm22 Sulf2 Myct1 Nme3 Selenos Wtap Il33 Zfp445 Timm22 Ints4 Cnpy4 Rap2c Fn3krp Olfml3 Osbpl8 Kif2a Nudt9 Terf2ip Arln Dpp9 Naprt
Cx3cl1 Clec3b Rsbn1l Aff4 Rhoq Mgat2 Tmem181 Plscr3 Otud4 Myom3 Pwp1 Chchd2l2 Mief2 Brd7 Ralgapb Zfp444 Plekhf2 Farsb Arl14ep Rdm1 U2af1 Clcc1 Csnk1g3 Pofut1 Cmtr1
Impa1 Esrrb Kdm3b Asf1a Gas7 Ky Sf3a1 Cbr4 Syde1 Kif21a P2ry2 Actr6 Foxo1 Ppp2r5d Rd3l Ergic2 Fbxo11 Vps4b Lgr4 Pm20d2 Ift46 Cnot8 Tstd3 Paip2b Zpr1
Lamc2 Plrg1 Irf9 Mitf Csf1 Eif4e2 Dennd4b Clcn7 Arl4d Klhdc3 Tmem184b Cep68 Anapc11 Ndufaf4 Ncbp1 Lsg1 Ptprk Atp6v1a Ltbp1 Pdlim4 Esrrg Clstn1 Tom1 Efnb1 Them4
Polr2g Rsf1 Rbpms2 Bcl7c Phf8 Nup98 Cnn3 Hdhd2 Inppl1 Glg1 St3gal3 Insig2 Gcn1 Sacs Tdg Bysl Smpdl3a Hsd11b1 Elf2 Trafd1 Parp12 Slc39a10 Phf23 Ube2z Gramd4
Gata4 Trim3 Bag2 Sulf1 Ddx28 Tnfaip3 Lypla2 Scrn3 Gtf2e2 Mindy3 Nfix Coro1c Ilf3 Cox16 Gmfb Rbm45 Zbtb38 Mlkl Nqo2 Tmem11 Pex39 Fam135a Srpx Usp36 Znf740
Yes1 Evl Vps45 Rsu1 Safb2 Acbd3 Gpkow Vps13d Klhl22 Polb Med23 Dnajb4 Magi1 Scn4b Sema7a Zfp715 Clasrp Tmem80 Amotl2 Tpst2 Lrrc47 Traf7 Gnai3 Slco2b1 Nup62
Inha Pdcd6ip Jade2 Usp18 Snrnp35 Man1c1 Ube3c Map2k7 Vipas39 Spart Nop58 Nxn Kptn Sgms1 Hsdl1 Timcc Trip4 Ufm1 Phldb2 Glt8d1 Taco1 Acad8 Spint2 Zbtb35 Nit1
Pkp4 Galt Fam174b Pi4k2a Rassf8 Ythdf1 Vhl Kdm5a Ebag9 Trit1 Fnta Gfm2 Wdtc1 Imp4 Utp4 Mims2 Arrdc4 Tbc1d19 Ssrp1 Txlna Nfat5 Gpd1l Spryd4 Cisd2 Gpr108
Prpsap1 Acot11 Cndp2 Prxl2c RT1-CE4 Fxn Ssh2 Ttc17 Acbd6 Araf Paox Stau1 Snrpa1 Pigw Hdgfl3 Gpr157 Ankrd11 Rnf181 Smn1 F2r Taf2 Tmem204 Thrap3 Lrrc40 Rnf38
Scpep1 Lysmd3 Nt5c3a Atpsckmt Snapc3 Sap18 Idua Fcho2 Gmfg Zbtb7b Mcam Rab8b Tmem203 Psme3ip1 Midn Tbc1d10b Aff1 Pgap4 Aftph Gtf2f2 Tmed1 Tbc1d22a Wars1 Ahctf1 Frmd6
Cldnd1 Zfp598 Hey2 Tbc1d23 Klf9 Irx4 Vps35l Cdip1 Notch3 Efcab14 Gprc5b Dbr1 Reep3 Zfp512 Sort1 Slc44a2 Mycbp Edc3 Minpp1 Ralgps2 Srp72 Zfp410 Apex1 Stc2 Rnd3
Ebf1 Ptpa Cpsf4 Akap7 Spred1 Cars1 Xiap Pdgfa Clec14a Slc46a3 Laptm4b Cblb Id2 Myo6 Clasp2 Rgl2 Zxdc Fancl Strada Derl1 Dmac1 Exosc2 Sptlc1 Foxn3 Cib1
Smad1 Armh3 Hdac2 Vps26b U2af1l4 Acad10 Smap2 Snrnp40 Stard8 Diablo Arfgap3 Hif1an Rcbtb1 Kctd9 Sod3 Asb15 Sys1 Sdr39u1 Itfg1 Aig1 Smg7 Cyp11a1 Mia2 Gosr2 Rps6kb1
Ehmt1 Smim15 Mphosph6 Rasl11b Cox4i2 Swt1 Mfap1a Hmgcs1 Gramd1a Mindy1 Tcerg1 Bccip Pip5k1c Yars2 Nsun2 Junb Meis1 Nuak1 Eea1 Slc23a2 Ttc14 Hmcn1 Terf1 Agpat4 Nf2
Vps33b Spry2 Gab1 Tor1aip2 Agpat5 Tor1aip2-2 Wdr5 Dll4 Hspbp1 Dgkq Lsp1 Msantd4 Gps2 Cdh5 Plscr1 Ndufaf6 Bhlhe40 Ubald2 Ntmt2 Hs3st5 Senp8 Ankrd9 Hif1a Jarid2 Rnf220
Abi2 Lasp1 Tshz2 Pphln1 Eif2d Cbx6 Snrnp25 Rgs6 Socs6 Tmem165 Cc2d1b Sdf2l1 Pigx Acsl3 Polrmt Rab20 Qsox1 Slc35a1 Dach1 Cptp Cpox Plin3 Tmem129 Thbs1 Dipk1b
Hdip1 Sepsecs Iftap Mta2 Ube2d1 Pmm1 Sgce Rtp4 Mmachc Parp9 Slc25a32 Ophn1 Sigmar1 Cinp Cybc1 Fam114a1 Cep164 Ube2a Ggta1 Vkorc1 Tbc1d5 Mettl22 Snx7 Cdc23 Bdp1
Sos2 Sdc2 Wipi2 Ankhd1 Mpzl1 Fbxo9 Oasl2 Mtfp1 Sec61a2 Naa25 Acox3 Ube4b Hint3 Ankrd49 Fdps Dnajc14 Pals1 Usp25 Ap3d1 Ash2l Arid4a Gapvd1 Laptm5 Cxcl16 Crebbp
Tox4 Arl6 Hmg20a Mthfd1 Bloc1s6 Tpmt Oaf Klf6 Cyth2 Ints7 Gtf2b Zbtb18 Slc37a1 Mprip Rbfox2 Bcl2a1 Kcnj12 Vat1 Ring1 Fam91a1 Gpm6b Abcg3l3 Casp4 Snrpe Rab3gap2
Gimap7 Flad1 Stx16 Armc1 Rcbtb2 Nqo1 Nasp Ets1 Trim44 Rbm4 Tmem140 Prickle3 C16h19orf44 Narf Tmtc4 Usp10 Exosc10 Mtdh Tm2d1 Trappc2l Adarb1 Snu13 Slc25a17 Med4 Tmem258b
D3ZU48_RAT Fam174a Pcnt Arpc1a Rmc1 Myo1f Abhd13 Ctcf Ptpn2 Tbcel Wdr45b E2f4 Agfg1 Nploc4 Msra Klc1 Rmp24 Ttc4 Tcn2 Adgra3 Gpatch11 Tada2a Naa40 Riok1 Kif16b
Atp6ap1l Tpra1 Gfpt2 Afg3l1 Ripk1 Pkd1 Fam168b Septin9 Stk17b Supt6h Txndc11 St6gal1 Dock1 Npdc1 Aebp2

Genes annotated directly: confidence 0, BodyMap | confidence 1, MIT (1804):
9530082P21Rikl, A0A096MKG0_RAT, Aaas, Aar2, Aasdh, Abca3, Abcb4, Abcg1, Abhd14a, Abhd6, Abhd8, Abi3, Abo, Acap1, Acap3, Ace, Acer2, Ackr2, Ackr4, Ackr5, Actg2, Actmap, Actr5, Acvr1b, Acy3,
Adamts15, Adamtsl2, Adap2, Adck1, Adck2, Adck5, Adgra2, Adm, Adora1, Adora2a, Adrb1, Adrb2, Aen, Afap1l2, Afg2b, Afmid, Agap2, Agap3, Ager, Agtrap, Ahsp, Ajuba, Akap17a, Akip1, Akna,
Aldh3a1, Aldoc, Alg1, Alg12, Alg13, Alg2, Alg3, Alg9, Alkbh2, Alox5, Als2, Als2cl, Ambra1, Amdhd2, Amigo2, Ammecr1l, Ampd2, Amt, Angel1, Angpt2, Ankrd13b, Ankrd33b, Ankrd52, Ankrd54, Ankrd6,
Anks3, Anpep, Antxr1, Ap1g2, Ap3m2, Ap5b1, Ap5s1, Apex2, Aplp1, Apold1, Arhgap23, Arhgap27, Arhgap45, Arhgap9, Arhgef18, Arid3b, Arid5a, Arl11, Armc2, Armc5, Armc6, Armc9, Armcx4, Arpin, Arrdc1,
Arrdc2, Arsa, Arsl, Art1, Art4, Art5, Arv1, Arvcf, Asb13, Asb6, Asgr2, Asrgl1, Ass1, Atf6b, Atf7, Atg14, Atg16l2, Atg7, Atoh8, Atp13a2, Atp23, Atp6v1g2, Atxn7l1, Aurkc, Auts2,
B4galt2, B4galt4, B4galt5, B9d2, Baalc, Bahd1, Baiap2l1, Bak1, Bax, Bbs1, Bbs7, Bbs9, Bcar3, Bcl2l12, Bcl3, Bcl6, Bcl9, Bcl9l, Bcor, Bcr, Bean1, Bend5, Bfsp2, Bicral, Bin2,
Birc3, Bkgd, Bles03, Blnk, Bmp4, Borcs5, Borcs6, Brat1, Brd4, Brf2, Bst1, Btbd19, Btbd9, Btd, Btrc, Bud13, Bud23, C10h16orf90, C10h1orf35, C12h12orf76, C13h1orf74, C15h14orf93, C18h18orf54, C1h11orf24, C1h19orf47,
C1h19orf48, C1h19orf81, C1h6orf120, C1h9orf40, C1qtnf1, C1qtnf5, C1qtnf6, C2, C2cd2l, C2cd4b, C3h9orf78, C4h2orf42, C5h1orf122, C5h1orf50, C7h19orf25, C7h8orf76, C8h11orf71, Ca11, Ca8, Caap1, Cabin1, Cables1, Cacfd1, Cacna1h, Cacna2d2,
Cactin, Cad, Calhm2, Calr3, Camk2a, Camkk2, Camlg, Camta1, Camta2, Capn10, Capn15, Capn5, Caprin2, Carmil3, Casp8, Casp9, Castor1, Castor2, Cbfa2t3, Cblc, Cbr3, Cbx4, Cbx8, Cc2d1a, Ccar2,
Ccdc102a, Ccdc112, Ccdc125, Ccdc126, Ccdc134, Ccdc137, Ccdc149, Ccdc159, Ccdc163, Ccdc17, Ccdc181, Ccdc22, Ccdc28b, Ccdc57, Ccdc59, Ccdc6, Ccdc62, Ccdc69, Ccdc71, Ccdc71l, Ccdc77, Ccdc78, Ccdc97, Cchcr1, Ccl1,
Ccl19, Ccl24, Ccl7, Ccm2l, Ccnk, Ccnyl1, Ccrl2, Cd14, Cd276, Cd300e, Cd37, Cd40, Cd68, Cdc20, Cdc40, Cdc42bpg, Cdc42ep5, Cdca4, Cdh20, Cdk2, Cdk20, Cdk5, Cdkn2c, Cdr2, Cdr2l,
Celsr1, Cenph, Cenpv, Cep170b, Cep192, Cep250, Cep57l1, Cep89, Cercam, Cfap410, Cfb, Chac2, Chaf1a, Champ1, Chd3, Chd7, Cherp, Chfr, Chlsn, Chpf2, Chst1, Chst12, Chst14, Chst7, Ciart,
Cilk1, Cilp, Cish, Cited1, Clcn6, Cldn15, Clec4a1, Clip2, Clmb, Cln3, Cln6, Clp1, Cmip, Cmpk2, Cmss1, Cmtm7, Cmtm8, Cnksr1, Cnksr3, Cnot11, Cnrip1, Cntf, Cobl, Coil, Col16a1,
Colq, Commd2, Comtd1, Coprs, Cops7b, Coq4, Coq8b, Coro2b, Coro7-2, Cotl1, Cpeb3, Cplx2, Cpne2, Cpne8, Cpped1, Cpxm1, Cpxm2, Crebl2, Crlf1, Crlf2, Crnkl1, Crtc1, Cry1, Crybb1, Cryz,
Cryzl1, Csad, Csf2ra, Cspg4b, Csrnp1, Cstf2, Ctdspl, Ctf1, Ctif, Ctnnbip1, Ctns, Ctu1, Cuedc2, Cul7, Cul9, Cux2, Cwc22, Cwc25, Cxcl10, Cyb561a3, Cyb561d2, Cyb5d1, Cyb5rl, Cyp1b1, Cyp2j4,
Cyp2t1, Cyp2u1, Cyp4v3, D3ZJD3_RAT, D3ZQW0_RAT, D3ZX87_RAT, D4A4D6_RAT, D4A4D8_RAT, D4A6V3_RAT, Dact1, Daglb, Daxx, Dbn1, Dcaf15, Dcaf4, Dcakd, Dcbld1, Dcdc1-ps1, Dclk2, Dcp1a, Dcun1d4, Ddah1, Ddb2, Ddx19a, Ddx51,
Ddx55, Ddx56, Ddx59, Dedd2, Dennd1a, Dennd2a, Dennd6b, Depdc5, Det1, Dffb, Dhcr24, Dhodh, Dhrs1, Dhrs13, Dhx16, Dhx34, Dhx37, Diaph1, Dip2a, Dipk1a, Disp1, Dlg4, Dlgap4, Dnaaf10, Dnaaf5,
Dnajc17, Dnajc24, Dnm1, Dnmbp, Dnph1, Dock6, Dok1, Dok7, Dolpp1, Dot1l, Dpf3, Dph1, Dph2, Dph5, Dph6, Dph7, Dpysl3, Dse, Dtd2, Dtwd1, Dtx2, Dtx4, Dus2, Dusp12, Dusp18,
Dusp19, Dusp23, Dusp26, Dusp8, Dvl2, Dvl3, Dxo, Dync2i2, Dync2li1, Dyrk3, E4f1, Eaf1, Ebf3, Ebpl, Ecd, Ecscr, Edem2, Eef1akmt1, Eef1akmt4, Eefsec, Eeig1, Efcab6, Egfl8, Egflam, Ehd3,
Eid2, Eid2b, Eif5b-2, Eipr1, Ell, Elmod3, Elp6, Emc9, Emilin2, Eml2, Eml3, Endov, Engase, Enoph1, Enpp4, Eogt, Eola1, Epha2, Ercc2, Ercc8, Erf, Erg28, Eri1, Erich1, Erlin1,
Etv5, Etv6, Eva1c, Evc, Evi5l, Exoc3l1, Exoc3l4, Exosc3, Exosc6, Extl1, Extl2, Eya2, F1LT30_RAT, F1LTG5_RAT, F1M405_RAT, F2rl1, Faap100, Faap20, Fadd, Fam107a, Fam110d, Fam117a, Fam124a, Fam151b, Fam161b,
Fam167b, Fam171a2, Fam20a, Fam219a, Fam222b, Fam234b, Fam241a, Fam53c, Fam89a, Fam98c, Fap, Farp1, Farp2, Fbf1, Fbl, Fbrs, Fbrsl1, Fbxl12, Fbxl15, Fbxl19, Fbxl6, Fbxl8, Fbxo10, Fbxo25, Fbxo33,
Fbxo34, Fbxo4, Fbxo42, Fbxo46, Fcer2, Fcgr1a, Fcmr, Fen1, Fermt3, Fes, Fgf18, Fgf7, Fgfr3, Fhip1a, Fhl3, Fibin, Fiz1, Fkbp5, Flt4, Fmnl1, Fnbp1, Fndc1, Fntb, Fos, Foxk1,
Foxo6, Fpgs, Fpgt, Fra10ac1, Frat2, Frmd4a, Frmd8, Frs3, Fstl3, Fxyd3, Fxyd7, Fzd2, Fzd4, Fzr1, Gabbr1, Gadd45b, Gal3st3, Gale, Galk1, Galns, Galnt10, Galnt16, Gas2l1, Gata2, Gcc1,
Gdf1, Gdf11, Gdpd5, Gemin6, Gemin7, Gfer, Gfra2, Gfra3, Gga3, Ghdc, Gin1, Gins4, Gja3, Gja5, Gla, Glal, Glcci1, Glyctk, Gmds, Gmeb1, Gmeb2, Gmppb, Gng2, Gnl1, Golga3,
Gon7, Gpatch4, Gpn2, Gpr137, Gpr153, Gpr155, Gpr180, Gpr4, Gprasp3, Grap, Grhpr, Grpel2, Grwd1, Gsap, Gsdmd, Gsta6, Gstt1, Gstt3, Gtf2e1, Gtf2h4, Gtf3c5, Gtpbp3, Gusb, Gxylt1, Gzmm,
H2bc21, Harbi1, Haus4, Hbegf, Hcst, Hdac10, Hdac11, Hdac9, Hdhd3, Heatr5b, Heatr6, Hebp1, Helb, Hemk1, Hexd, Hexim2, Hey1, Hgh1, Hhex, Hid1, Higd1b, Hinfp, Hirip3, Hivep1, Hlx,
Hmgcr, Hmgxb4, Hmox1, Hnrnpc, Homer3, Hpdl, Hps1, Hps4, Hps6, Hpse, Hs1bp3, Hs2st1, Hs3st1, Hsf4, Hspa12a, Hspa1l, Hspbap1, Hus1, Hyal3, Hyi, Hyls1, Ica1, Icam1, Ier5l, Ifnlr1,
Ift122, Ift27, Ift54, Ift57, Ift74, Igdcc4, Ighmbp2, Igsf3, Igsf7, Igsf8, Ikzf5, Il15ra, Il16, Il17d, Il17ra, Il17rc, Il34, Il3ra, Inafm1, Inf2, Ing1, Ing2, Ing3, Inpp5j, Ints15,
Ints5, Ints9, Ip6k3, Ipmk, Ipo4, Ippk, Iqcc, Irag1, Irak2, Irf2, Irf5, Irgq, Irx2, Irx5, Isg15, Isg20l2, Isyna1, Itfg2, Itga3, Itgal, Itgb2, Itgb4, Itpk1, Itpkc, Jak3,
Jrk, Kat14, Kat2a, Katna1, Katnb1, Kazald1, Kcnd3, Kcnk2, Kcns3, Kctd1, Kctd18, Kctd2, Kctd6, Kdm2b, Kdm6b, Kdsr, Khsrp, Kiaa0040, Kiaa1614, Kif26a, Kif3a, Kif3b, Kirrel1, Kiz, Klf13,
Klf16, Klhdc1, Klhdc7a, Klhl17, Klhl18, Klhl2, Klhl26, Klhl40, Kmt5c, Krabd3, L3hypdh, Lad1, Larp6, Lbp, Lcat, Lclat1, Lcmt2, Ldah, Ldlr, Lemd2, Leng9, Leo1, Lfng, Lgi4, Lhfpl2,
Lhpp, Lipt2, Llgl1, Llgl2, Lmnb1, Lmnb2, Lnx2, LOC102556410, LOC103691310, LOC257650, LOC684762-4, Lox, Lpcat1, Lpin3, Lpxn, Lrfn4, Lrg1, Lrrc14, Lrrc17, Lrrc28, Lrrc32, Lrrc45, Lrrc75a, Lrrc75b, Lrrc8c,
Lrrc8d, Lrrk1, Lrsam1, Lrwd1, Lsm10, Lsm2, Ltc4s, Lto1, Lxn, Lyl1, Lypd1, Lyplal1, Lyrm7, Lzts1, M0R921_RAT, M0RDZ7_RAT, Mad1l1, Mad2l1bp, Mad2l2, Maf, Mafb, Magohb, Mall, Maml1, Maml2,
Mamstr, Maob, Map1s, Map2k5, Map3k10, Map3k7cl, Map6, Map7, Mapkbp1, Mapre3, Marchf3, Marcksl1, Mark4, Mast3, Mb21d2, Mbd6, Mblac1, Mcm2, Mcm3, Mcm4, Mcm5, Mcm6, Mdc1, Mdk, Meak7,
Med11, Med15, Med16, Med18, Med25, Med26, Men1, Mest, Metrnl, Mettl1, Mettl18, Mettl25, Mettl25b, Mettl26, Mettl27, Mex3d, Mfap2, Mfsd12, Mfsd4b, Mgat4b, Mgme1, Mical1, Micall2, Mideas, Mier2,
Mitd1, Mllt11, Mlxip, Mmaa, Mmab, Mmp19, Mmp23, Mnt, Mob3a, Mocs3, Mospd3, Mov10, Mpg, Mphosph8, Mpped2, Mpv17l2, Mras, Mrgprf, Mri1, Mrm1, Mrm2, Mrps2, Mrtfa, Msantd2, Msantd3,
Msantd5, Msl3l2, Msrb2, Mss51, Mt2, Mta3, Mtap, Mtcp1, Mterf3, Mtfr1, Mthfr, Mthfs, Mtmr11, Mtss2, Mutyh, Mvb12b, Mvd, Mvk, Mxd1, Myd88, Myrip, Mzt2, Naaa, Nadsyn1, Naglu,
Nagpa, Naif1, Nat10, Nat14, Nbeal2, Ncam1, Ncf4, Nckipsd, Ncor2, Ndn, Ndor1, Nectin2, Neil1, Nelfa, Neu1, Neurl1b, Neurl3, Nfatc1, Nfatc2, Nfatc4, Nfil3, Nfkbie, Nfkbil1, Nfya, Ngf,
Nhej1, Nhlrc3, Nipal3, Nipsnap1, Nipsnap3b, Nkd2, Nle1, Nmral1, Noa1, Noc2l, Noc4l, Noct, Nol6, Nol9, Nop14, Nop9, Nopchap1, Notch4, Npc1, Npff, Nprl3, Nr2c1, Nr2f2, Nr4a1, Nrarp,
Nrbf2, Nrde2, Nrm, Nrtn, Nsmf, Nsrp1, Nsun5, Nt5c, Nt5c3b, Nt5dc3, Nt5m, Ntaq1, Nthl1, Nudt1, Nudt15, Nudt16, Numbl, Nup107, Nup133, Nup37, Nup42, Nup85, Nup93, Nupr2, Nvl,
Nxnl2, Nxpe3, Oas1b, Ocel1, Ofd1, Ogfod2, Ogfod3, Olfml2b, Orai3, Osbp2, Osbpl3, Osbpl7, Oscp1, Osgin1, Otub2, Otud1, Otud3, Oxsm, P2ry1, P3h4, Pafah2, Pagr1, Pak1ip1, Pak4, Pak6,
Palm, Papln, Paqr6, Paqr9, Parn, Pars2, Patl1, Paxip1, Pbx3, Pcbd1, Pced1a, Pced1b, Pck2, Pcnx3, Pcyox1l, Pdcd1lg2, Pdcd2l, Pdcl, Pde4c, Pde9a, Pdgfrl, Pdia5, Pdlim2, Pdpn, Pdxk,
Pdxp, Pear1, Pelp1, Per2, Pex26, Pex7, Pfas, Pfdn2, Pgap2, Pgap3, Pgcka1, Pgls, Phc1, Pheta1, Phf13, Phf24, Phf7, Phlda3, Pias3, Pias4, Pick1, Pigc, Pigh, Pigo, Pigv,
Pih1d1, Pik3r4, Pik3r6, Pinx1, Pip4k2a, Pip4p1, Pip5k1b, Pitpnm2, Pkn3, Pknox1, Pknox2, Pla2g15, Pla2g2d, Pla2g6, Plac9, Plagl2, Plaur, Pld2, Pld3, Plek, Plekha4, Plekhg2, Plekhg3, Plekhm1, Plpp6,
Plvap, Plxdc1, Pm20d1, Pmepa1, Pmf1, Pml, Pms2, Pnkp, Pnpla3, Pnpla4, Pnpla6, Pnpla7, Poc1b, Poc5, Podxl2, Pofut4, Poglut1, Pold1, Polg2, Polm, Polr1e, Polr1f, Polr1g, Polr3c, Polr3gl,
Pom121, Pomgnt2, Pomt1, Pomt2, Porcn, Pou6f1, Pparg, Ppl, Ppm1d, Ppm1m, Ppox, Ppp1r16a, Ppp1r18, Ppp1r21, Ppp1r26, Ppp1r36, Ppp1r3b, Ppp2r3b, Pprc1, Ppwd1, Pradc1, Prag1, Prc1, Prdm16, Prickle4,
Prim1, Prkag3, Prkd1, Prkd2, Prkrip1, Prmt2, Prmt2ip, Procr, Proser3, Prr3, Prrx1, Prss53, Prxl2a, Psph, Pstpip1, Pstpip2, Pter, Ptger4, Ptk7, Ptmal5, Ptpn14, Ptpn23, Ptrh1, Ptrhd1, Pts,
Pum3, Pus3, Pus7, Pusl1, Pvr, Pwwp2b, Pwwp3a, Pycr2, Pygo2, Qpctl, Qtman, Rab22a, Rab32, Rab33b, Rab3d, Rab40b, Rab40c, Rab4b, Rabep2, Rabepk, Rad1, Rad51d, Rad52, Rad9a, Rae1,
Rai14, Rai2, Ramp1, Rap2b, Rapsn, Rarg, Rars2, Rasa4, Rasd2, Rasgrp2, Rasl10a, Rassf4, Raver1, Rbbp8, Rbks, Rbm19, Rbm28, Rbm43, Rbm8a, Rbmx2, Rbmxl1, Rcan3, Rcc1, Rcl1, Rdh10,
Recql5, Reep4, Rell1, Relt, Repin1, Rerg, Rexo1, Rfc2, Rfc3, Rfc4, Rfc5, Rffl, Rfx1, Rgl3, Rgs12, Rgs16, Rgs19, Rhbdd3, Rhbdf1, Rhbdf2, Rhbdl3, Rhno1, Rhobtb2, Rhog, Ribc1,
Rida, Rimbp2, Rin3, Riox1, Rn50_10_0699.2, Rn50_X_0691.2, Rnase4, Rnaseh1, Rnaseh2c, Rnf126, Rnf150, Rnf215, Rnf217, Rnf26, Rnf44, Rnf8, Rnls, Ros1, Rp9, Rpa2, Rpap1, Rpp21, Rpp25, Rpp38, Rpp40,
Rps10l1-2, Rps24l7, Rps6kl1, Rpusd1, Rrp12, Rrp15, Rrp1b, Rrp7a, Rsph3, RT1-CE15, RT1-CE3, RT1-M3-1, RT1-N3, Rtf1, Rtl6, Rtn4rl1, Rusf1, Rwdd2b, Rwdd3, Rxylt1, Rybp, S1pr3, Sac3d1, Sall2, Samd4b,
Sap130, Sap30bp, Sars2, Sart3, Saysd1, Sbno2, Scaf4, Scamp4, Scarb1, Scarf2, Scly, Scyl3, Sdad1, Sec31b, Sema3f, Sema3g, Sema4a, Sema4b, Sema4c, Septin1, Septin10, Septin5, Serinc2, Sertad3, Sesn2,
Set, Setd4, Sf3a2, Sf3b4, Sfrp1, Sfxn1, Sfxn5, Sgsm3, Sh3pxd2b, Sh3rf1, Sh3rf3, Sh3tc1, Shfl, Shkbp1, Shld1, Shmt1, Shroom3, SH_RAT, Siae, Siah2, Sigirr, Sipa1l1, Sirt4, Sirt7, Siva1,
Slc12a9, Slc15a3, Slc18b1, Slc19a2, Slc1a5, Slc22a15, Slc22a18, Slc22a5, Slc25a1, Slc25a10, Slc25a16, Slc25a24, Slc25a25, Slc25a29, Slc25a35, Slc25a40, Slc25a45, Slc26a11, Slc26a6, Slc27a4, Slc29a3, Slc2a12, Slc2a8, Slc30a3, Slc30a6,
Slc35a2, Slc35b2, Slc35c1, Slc35d1, Slc35d2, Slc35e4, Slc36a1, Slc38a12, Slc38a7, Slc39a2, Slc39a3, Slc43a1, Slc45a4, Slc50a1, Slc61a1, Slc68a1, Slc75a1, Slc8b1, Slc9a1, Slpi, Slx1b, Slx4, Smagp, Smarcal1, Smg9,
Smim1, Smo, Smoc2, Smox, Smpd2, Smtnl2, Smug1, Smyd4, Snapc2, Snrpa, Snrpf, Snx11, Snx15, Snx16, Snx22, Sobp, Socs3, Sox12, Sox17, Sox18, Sox7, Sox9, Spa17, Spata2, Spata7,
Spef1, Spen, Spi1, Spindoc, Spout1, Spred2, Spring1, Sprtn, Spry4, Spryd3, Spsb1, Spsb4, Src, Srd5a3, Srfbp1, Srp68, Srrd, Srrm4, Srsf9, Ssbp3, Ssc5d, Ssh1, Ssh3, Ssx2ip, Stab1,
Stambpl1, Stap2, Stard5, Stc1, Steap2, Stimate, Sting1, Stk10, Stk11ip, Stoml1, Ston1, Stxbp1, Sumf2, Supt3h, Susd2, Syt3, Szt2, Taf1c, Taf4b, Taf5l1, Taf6l, Taf8, Tal1, Tamalin, Tamm41,
Taok3, Tarbp2, Tbc1d25, Tbc1d31, Tbc1d7, Tbc1d8, Tbkbp1, Tbl2, Tbx2, Tbx3, Tcea2, Tceanc2, Tcf7, Tcf7l2, Tchp, Tcof1, Tctn1, Tead3, Tead4, Tecpr1, Telo2, Tent4a, Tepsin, Terf2, Tfip11,
Tgfb1, Tgfb1i1, Tgfbrap1, Tgif1, Tgs1, Thap7, Them6, Them7, Thg1l, Thsd1, Thumpd2, Thy1, Tigd2, Tipin, Tipinl1, Tirap, Tjap1, Tk1, Tk2, Tkfc, Tlcd3a, Tlcd3b, Tlcd5, Tle2, Tle3,
Tmbim1, Tmc7, Tmc8, Tmco6, Tmeff2, Tmem117, Tmem120b, Tmem17, Tmem171, Tmem177, Tmem192, Tmem198b, Tmem201, Tmem216, Tmem219, Tmem222, Tmem229b, Tmem234, Tmem237, Tmem25, Tmem254, Tmem268, Tmem39b, Tmem51, Tmem53,
Tmem63a, Tmem82, Tmem88, Tmem8b, Tmem9, Tmem97, Tmub1, Tnfaip2, Tnfaip8l1, Tnfaip8l2, Tnfrsf25, Tnfrsf26, Tnk2, Tnni1, Tnrc18, Toe1, Tom1l1, Top1mt, Tor1a, Tor4a, Tox3, Tp53bp2, Tp53i11, Tp53rka, Tp53rkb,
Tpbg, Tpcn2, Tpgs1, Tpst1, Tradd, Traf3, Traf3ip2, Traf4, Traf5, Tram2, Tril, Trim26, Trim37, Trim39, Trim41, Trim45, Trim65, Trim68, Trip6, Trmt10a, Trmt10b, Trmt5, Trmt6, Trpm4, Trpt1,
Tsen54, Tsku, Tspan15, Tspan17, Tspan5, Tsr2, Tsr3, Ttc13, Ttc28, Ttc9, Ttf1, Ttll1, Ttll12, Ttyh2, Tubb2a, Tubgcp6, Tulp4, Tusc3, Twist1, Txnl4b, Tyk2, Tyw2, Tyw3, Tyw5, Uba7,
Ube2l6, Ubiad1, Ubox5, Ubqln2, Ubtd2, Ugcg, Ulk3, Unc13d, Unc45a, Ung, Unk, Upf3a, Upf3b, Usb1, Usp11, Usp21, Usp30, Usp40, Utp14a, Utp23, Utp25, Utp3, Vac14, Vangl1, Vars2,
Vash1, Vasn, Vegfc, Vegfd, Vps18, Vps53, Vps9d1, Vrk1, Vsig10l, Vstm4, Vwa5al1, Wars2, Was, Wdr20, Wdr25, Wdr35, Wdr41, Wdr46, Wdr53, Wdr73, Wdr74, Wdr81, Wdr83, Wdr91, Wfs1,
Whamm, Whrn, Wiz, Wnt11, Wnt5a, Wrap53, Wrap73, Wscd1, Wt1, Wtip, Xaf1, Xpnpep2, Xxylt1, Ybx2, Yeats2, Yju2b, Zbed3, Zbtb14, Zbtb2, Zbtb42, Zbtb45, Zbtb48, Zbtb5, Zbtb8a, Zbtb9,
Zc2hc1c, Zc3h10, Zc3h12a, Zc3h3, Zc3h4, Zcchc10, Zcchc3, Zcchc8, Zdhhc24, Zdhhc8, Zdhhc9, Zfand2a, Zfat, Zfp1, Zfp111, Zfp133, Zfp143, Zfp213, Zfp217, Zfp276, Zfp282, Zfp3, Zfp319, Zfp346, Zfp354a,
Zfp358, Zfp362, Zfp366, Zfp36l2, Zfp37, Zfp394, Zfp395, Zfp414, Zfp428, Zfp467, Zfp511, Zfp512b, Zfp513, Zfp521, Zfp523, Zfp526, Zfp593, Zfp609, Zfp61, Zfp623, Zfp629, Zfp64, Zfp641, Zfp653, Zfp687,
Zfp703, Zfp746, Zfp777, Zfp821, Zfp830, Zfp84, Zfp846, Zfp865, Zfpl1, Zfpm1, Zfr2, Zfta, Zfyve19, Zfyve27, Zmat1, Zmat5, Zmynd19, Znf48, Znf865, Znhit1, Znhit2, Znrd1as1, Zrsr2, Zscan20, Zscan29,
Zswim1, Zswim3, Zswim4, Zswim9

Genes annotated directly: confidence 0, BodyMap; MIT (1336):
1700109H08Rikl, 2700097O09Rikl, 4933427D14Rikl, A0A1W2Q6M9_RAT, Aacs, Abca7, Abca8, Abcb9, Abcd2, Abcd4, Abcg3l1, Abhd1, Abhd15, Abitram, Abl1, Abl2, Abraxas1, Abtb3, Acat2, Accs, Ace2, Acp5, Acrbp, Acss3, Adam23,
Adam4, Adamts6, Adamts8, Adat1, Adat2, Adcy3, Adgrd1, Adgrg6, Aff3, Agbl5, Ago4, Agtr1a, Ahcyl2, Ahnak2, Airim, Akap17b, Akr1c12, Alpk1, Amer1, Ammecr1, Amot, Amz1, Angptl4, Ankrd16, Ankrd26,
Ankrd37, Ankrd39, Ankrd42, Ankrd53, Anks4b, Ano1, Anxa10, Aox4, Ap1s3, Apaf1, Apbb1ip, Apc2, Apcdd1, Aplf, Apoa1, Apobec1, Apol7bl1, Ar, Arg1, Arhgap11a, Arhgap15, Arhgap20, Arhgap28, Arhgap30, Arhgap32,
Arhgap39, Arhgap42, Arhgap6, Arhgef26, Arhgef28, Arhgef39, Arhgef5, Arid4b, Arl10, Arl5b, Armcx2, Armcx5, Asah2, Asap3, Asb16, Asb4, Asb5, Asb7, Aspa, Aste1, Atad2, Atf3, Atl1, Atmin-ps2, Atp2a1,
Atp8b4, Atr, Atrip, Aurka, Avil, B3galt6, B4galnt1, Bach2, Bag4, Bard1, Baz1a, Bbof1, Bbs10, Bbs12, Bbs5, Bcat1, Bcl11b, Bclaf3, Bcorl1, Bend3, Bend7, Bicd1, Bid, Blm, Bltp3a,
Bmf, Bmper, Bora, Braf, Brme1, Brwd3, Btbd3, Bub1, C11h21orf91, C14h7orf57, C1h10orf88, C1h16orf54, C1ql3, C1rl, C2cd3, C2h4orf46, C3, C3ar1, C3h15orf62, C4a, C4h2orf68, C5h1orf159, C5h1orf216, C6, C8g,
C8h11orf65, C9h2orf69, Ca5b, Cachd1, Cadm1, Cadps2, Camk1d, Camkk1, Capn13, Carf, Carmil1, Ccdc106, Ccdc136, Ccdc14, Ccdc157, Ccdc82, Ccl12, Ccl4, Ccn5, Ccna2, Ccne2, Ccp110, Ccr1, Ccr10, Ccser1,
Cd160, Cd2, Cd200r1, Cd24, Cd244, Cd28, Cd300c2l1, Cd33, Cd3d, Cd46, Cd7, Cd83, Cd84, Cd86, Cd8a, Cd96, Cdc14a, Cdc25c, Cdca7l, Cdh19, Cdh23, Cdin1, Cdk5rap2, Cdkl5, Cdkn3,
Cdon, Cdyl2, Ceacam1, Cebpa, Cenpl, Cenpn, Cep112, Cep135, Cep162, Cep295, Cep44, Cep70, Cep76, Cep78, Cep97, Cers6, Ces2b, Cfap141, Cfap70, Chd1l, Chek2, Chit1, Chn2, Chp2, Chst2,
Ciita, Ciroz, Cklf, Cks2, Clcn1, Clec11a, Clec4a, Clic3, Clnk, Clstn2, Cmtm4, Cmtm5, Cmtr2, Cndp1, Cnih2, Cnnm2, Cntln, Col27a1, Col8a2, Comp, Coro7, Coxfa4l3, Cpap, Cplane2, Cpm,
Cpt1c, Cramp1, Creb5, Crkl, Crybg1, Csf2rb, Csgalnact1, Csnk1g1, Csrnp2, Cst7, Ctse, Ctsw, Cxcl13, Cxcr6, Cxxc4, Cyb561, Cyb5d2, Cybrd1, Cyfip2, Cyld, Cyp2j10, Cyp4f17, Cyp7b1, Cyren, D3Z8F4_RAT,
D3ZDM8_RAT, D3ZE74_RAT, D3ZGW6_RAT, D3ZI75_RAT, D3ZPL5_RAT, D3ZU53_RAT, D3ZV53_RAT, D3ZXG1_RAT, D3ZXT7_RAT, D4A242_RAT, D4A5L9_RAT, D4AE02_RAT, Dapp1, Dcaf10, Dcaf17, Dclk1, Dclre1b, Dclre1c, Ddo, Ddx31, Dennd11, Dennd1c, Dgkb, Dhdh, Dhtkd1,
Dhx33, Dhx58, Dipk2b, Disc1, Dixdc1, Dlg3, Dlg5, Dlgap5, Dmbt1, Dmxl2, Dnaaf2, Dnaaf3, Dnah11, Dnai7, Dnase1l2, Dner, Dnm3, Dock5, Dok5, Donson, Dorip1, Dpep2, Dpyd, Dqx1, Dram1,
Drc8, Dsel, Dtnb, Dusp14, Dusp15, Dusp2, Dusp4, Dux4, Dync2h1, Dync2i1, Dynlt2b, Dzank1, Dzip1, E2f3, E2f5, E9PTV9_RAT, Ears2, Ebi3, Ecm2, Eda, Eda2r, Efcab7, Efcc1, Efr3b, Efs,
Eif2ak4, Eif5a2, Elac1, Elf4, Elmo3, Elovl7, Epb41l5, Epha3, Epha7, Epsti1, Erbb2, Ercc6, Eri2, Esm1, Esr1, Evc2, Evi2b, Exo5, Exog, Exosc8, Eya1, Ezh2, F1LSY9_RAT, F1LT46_RAT, F1LU03_RAT,
F1LVK8_RAT, F1M4I8_RAT, F1M520_RAT, F1M5G7_RAT, F2rl3, Fah, Fam13c, Fam149a, Fam169a, Fam169b, Fam171b, Fam194c, Fam227b, Fam229b, Fam241b, Fan1, Fancc, Fancf, Faslg, Fbxl2, Fcgr2b, Fdxacb1, Fez1, Fgd2, Fgd3,
Fgf10, Fgf2, Fgfrl1, Fgr, Fign, Flrt2, Flrt3, Flvcr1, Flvcr2, Fmn1, Fmo5, Foxc1, Foxred2, Frem1, Frem2, Frk, Frrs1, Fyb1, Fzd3, Fzd7, G2e3, Gabpb1, Galc, Galnt15, Galnt7,
Gan, Garin5a, Gask1a, Gbp4, Gca, Gcfc2, Gckr, Gcnt2, Gcsam, Gem, Gemin5, Gfod2, Gins2, Gk5, Gldn, Gli3, Gli4, Glt8d2, Gmip, Gna15, Gnb1l, Gng3, Golm2, Gorab, Gpatch3,
Gpld1, Gpm6a, Gpr137b, Gpr160, Gpr161, Gpr171, Gpr18, Gpr183, Gpr27, Gpr34, Gpr37l1, Gpr39, Gpr63, Gprasp2, Gpsm2, Grifin, Grk4, Gstcd, Gulp1, Gxylt2, Gzma, Gzmk, H2ac1, H3c1, Hacl1,
Haghl, Has2, Haspin, Haus3, Haus5, Hck, Hdac4, Hdac8, Heatr4, Helq, Hes2, Hils1, Hist1h4a, Hnrnph3, Hook2, Hp, Hpgds, Hsh2d, Hspa2, Htatip2, Hvcn1, Ice2, Idi1, Idnk, Ifgga2l1,
Ifgga2l2, Ifit1bl, Ift56, Ift80, Ift88, Ikbke, Ikzf1, Ikzf3, Il10ra, Il13ra1, Il1b, Il1rn, Il21r, Il4i1, Il9r, Incenp, Inpp5b, Inpp5d, Insyn1, Ints2, Invs, Iqce, Irag2, Irak1bp1, Irak4,
Irf6, Irs3, Itga4, Itgad, Itgb3, Itgb3bp, Itpripl1, Izumo4, Jade3, Jaml, Jmjd4, Jrkl, Katnip, Kazn, Kbtbd8, Kcnn3, Kcnrg, Kcnv2, Kctd11, Kctd14, Kctd15, Kctd21, Kctd7, Kdm1b, Kiaa0586,
Kiaa0825, Kiaa1328, Kiaa1958, Kif20a, Kif22, Kif3c, Klf12, Klf7, Klhdc4, Klhl15, Klhl25, Klhl3, Klhl32, Klhl34, Klhl4, Klhl42, Klhl5, Klhl6, Klra1, Klrb1f, Knop1, Kpna2l1, Krt8, Ksr1, L3mbtl3,
Lacc1, Lamb3, Lat, Layn, Lcp2, Ldb2, Ldlrad1, Ldlrad2, Lekr1, Letm2, Lig1, Lilra5, Lilrb4, Lin54, Lipt1, Llph, Lmln, Lmo3, LOC100911902, LOC102555635, LOC102556096, LOC679894, LOC691918-2, Loxl4, Lpar3,
Lrat, Lratd2, Lrig3, Lrp12, Lrrc25, Lrrc29, Lrrc4, Lrrc61, Lrrc71, Lrrcc1, Lrrn3, Lrrn4, Lrrn4cl, Lrtm2, Lsm11, Lsm6, Lsr, Ltbp2, Lurap1, Lurap1l, Ly86, Lzts3, M0RA85_RAT, M0RDV6_RAT, Macir,
Macroh2a2, Mad2l1, Map10, Map3k14, Map3k8, Map7d2, Map7d3, Mapda, Mapre2, Mark1, Matk, Mbd4, Mblac2, Mbp, Mbtps2, Mcm10, Mcm9, Mcmdc2, Mctp1, Megf9, Mertk, Mettl21a, Mettl2a, Mettl4, Mettl8,
Mgat5, Micu3, Mid1, Mill1, Milr1, Mindy4, Mis18a, Mki67, Mks1, Mkx, Mmp17, Mnmip1, Mob3c, Mocos, Morn1, Mphosph9, Mpz, Mrap, Mrnip, Ms4a4c, Ms4a6a, Ms4a7, Msantd7, Msh3, Msr1,
Mst1r, Msx1, Mtbp, Mthfd1l, Mthfd2, Mthfsd, Mtnap1, Mturn, Mtx3, Muc16, Mybl1, Mybpc2, Myo16, Myo3b, Myo5b, Myoz1, N4bp2, Naalad2, Nab2, Nanp, Nap1l3, Nap1l5, Napb, Napsa, Nat1,
Nat8f3, Ncapd3, Ncapg2, Nckap1l, Nckap5, Ncoa7, Ncr1, Ndc1, Neb, Nek1, Nek3, Nek4, Nek8, Nemp1, Nemp2, Nfam1, Nfkbiz, Nlrc3, Nlrc5, Nlrp3, Nnmt, Nol4l, Nos1ap, Nostrin, Nox4,
Npas2, Npffr2, Nphp3, Npl, Nradd, Nrip2, Nrxn1, Nsd2, Nsg1, Nsun6, Ntrk2, Nuak2, Nudcd1, Nudt10-2, Nup210, Nusap1, Nxt2, Nynrin, Oas1a, Obi1, Oca2, Ociad2, Ocrl, Ogfod1, Olfml2a,
Or51e1, Orc6, Ormdl1, Osr1, Otulinl, P2rx7, P2ry13, P2ry6, Pacrgl, Pak1, Papolg, Paqr3, Paqr8, Parp16, Pawr, Pbld1, Pcdh17, Pcdh18, Pcdh20, Pcdhb10, Pcdhb14, Pcdhb19, Pcdhb20, Pcdhb22, Pcdhga1,
Pcdhga10, Pcdhga11, Pcdhga2, Pcdhga3, Pcdhga4, Pcdhga6, Pcdhga7, Pcdhga8, Pcdhga9, Pcdhgb1, Pcdhgb4, Pcdhgb5, Pcdhgb6, Pcdhgb7, Pcdhgb8, Pclaf, Pcsk5, Pctp, Pde3b, Pdgfc, Pdgfd, Pdik1l, Pdk3, Pdxkl1, Peli2,
Pex11g, Pex12, Pgm2l1, Pgm3, Phactr4, Phgdh, Phlpp2, Pi15, Piga, Pigl, Pih1d2, Pik3cb, Pik3cg, Pilrb1l3, Pirt, Pla2g4a, Plau, Plcd4, Plcl1, Pld1, Pld6, Plekha7, Plekha8, Plekhg1, Plekhh2,
Plekhn1, Pmaip1, Poc1a, Pofut3, Pola1, Pold3, Polh, Poli, Polr3g, Pon3, Pot1b, Pou2f1, Ppfia4, Ppidl1, Ppm1h, Ppp2r1b, Pramef8, Prdm10, Prdm11, Prdm15, Prdm5, Prg4, Prickle2, Prim2, Primpol,
Prkar2b, Prkcq, Proser2, Prp2l1, Prps2, Prr5, Prrg4, Psd4, Pspn, Ptafr, Ptch1, Ptpdc1, Ptpn18, Ptpn22, Ptpn7, Ptprf, Purg, Pwwp3b, Pygl, Qpct, Qsox2, Rab27b, Rab7b, Rabl2, Rac3,
Racgap1, Rad18, Rad54l2, Rad9b, Ralgps1, Ranbp17, Rap1gap, Rarres1, Rasal3, Rasd1, Rasgef1b, Rassf2, Rassf5, Rassf9, Rbak, Rbl1, Rbm48, Rccd1, Rcor2l1, Redic1, Reg3b, Reg3g, Reln, Rergl, Retnlg,
Rex2l3, Rftn2, RGD1565323, Rgs1, Rgs14, Rgs17, Rgs18, Rgs7bp, Rhd, Rhod, Rhof, Rhoh, Rimkla, Ripk3, Rlig1, Rmdn2, Rmp64, Rn50_10_0702.4, Rn50_13_0801.2, Rn50_13_0829.4, Rn50_1_1362.2, Rn50_X_0663.2, Rn50_X_0711.1, Rn50_X_0714.1, Rnasel,
Rnf152, Rnf169, Rnf24, Robo1, Robo4, Ror1, Rp2, Rpgr, Rpgrip1l, Rpl23al4, Rpl26-ps13, Rps6ka1, Rrp8, Rskr, Rspo1, RT1-S2, Rtl3, Runx1t1, S100a8, Saal1, Samd13, Samd5, Samhd1, Samsn1, Sash3,
Saxo6, Sbk3, Sbspon, Scara3, Scin, Scrn1, Sdccag8, Sec14l2, Sec14l5, Sec16b, Sec22c, Sec24a, Sema3a, Sema3d, Senp1, Septin6, Serac1, Serpina3l, Serpinb1a, Serpinb6b, Setbp1, Setmar, Sfi1, Sfrp2, Sfrp5,
Sft2d3, Sgip1, Sgms2, Sgtb, Sh2d1a, Sh2d4a, Sh3bgrl2, Sh3bp1, Sh3bp2, Sh3tc2, Sh3yl1, Shc2, Shd, Shf, Shpk, Shq1, Shtn1, Siglec1, Siglecf, Simc1, Sinhcaf, Siral2, Six4, Ska3, Skap1,
Skida1, Slamf8, Slamf9, Slc10a6, Slc10a7, Slc11a1, Slc16a11, Slc16a12, Slc16a13, Slc16a9, Slc17a7, Slc1a4, Slc22a4, Slc25a2, Slc25a21, Slc25a37, Slc26a2, Slc2a13, Slc2a6, Slc2a9, Slc35a5, Slc35b3, Slc35d4, Slc35e2b, Slc35f1,
Slc36a4, Slc38a6, Slc38a9, Slc39a6, Slc39a8, Slc40a1, Slc52a2, Slc66a1, Slc7a1, Slc7a2, Slc7a4, Slc7a5, Slc7a7, Slc7a8, Slfnl1, Slit3, Slitrk6, Smc2, Smg8, Smoc1, Smpd3, Snap91, Snapc4, Snca, Sncaip,
Sned1, Snx20, Snx30, Snx32, Socs1, Sowahc, Spag1, Spata25, Spata33, Spata6, Spdya, Specc1, Spice1, Spidr, Spire1, Spn, Spon2, Spty2d1, Sqle, Srgap3, Srpx2, Srxn1, Ssmem1, Stap1, Star,
Stard6, Stk26, Stk35, Stk36, Ston2, Stox2, Stx1b, Stx3, Stxbp2, Sult5a1, Susd5, Suv39h1, Sv2a, Svep1, Sybu, Syce1l, Syce2, Syndig1, Syne3, Sytl3, Sytl4, Tab3, Tacc3, Tafa3, Tagap,
Tango6, Tbc1d12, Tbc1d16, Tbc1d30, Tbc1d32, Tbc1d9, Tbck, Tbx18, Tbx21, Tbxas1, Tc2n, Tcaf1, Tceanc, Tcp11l1, Tecpr2, Tedc1, Tedc2, Tenm3, Tent5a, Tesk2, Tet3, Tex30, Tfpi2, Thap2, Thbs4,
Tiam2, Ticam2, Tifa, Tlcd1, Tlcd2, Tle1, Tll1, Tlr2, Tlr3, Tlr7, Tlr8, Tma16, Tmco4, Tmed8, Tmem106a, Tmem119, Tmem144, Tmem150c, Tmem154, Tmem163, Tmem170a, Tmem200b, Tmem260, Tmem267, Tmem52
